# hyperammonemia due to N-acetylglutamate synthase deficiency

Organism: Homo sapiens
Source: GenCC gene-disease validity submissions

Genes (1):
- NAGS (N-acetylglutamate synthase): definitive (autosomal recessive, ClinGen) PMID:5160402 PMID:6223815; strong (autosomal recessive, Labcorp Genetics (formerly Invitae)) PMID:12594532 PMID:15164414; supportive (autosomal recessive, Orphanet) PMID:20301316; definitive (autosomal recessive, G2P) PMID:12594532 PMID:12754705; 2 more

Identifier: MONDO:0009377
